Organism: Canis lupus familiaris
Source: Gene Ontology annotations
Aspect: molecular function
Evidence codes: IBA biological aspect of ancestor; IEA electronic annotation

Genes annotated directly (2):
- METTL9 (methyltransferase 9, His-X-His N1(pi)-histidine): enables, IEA; IBA
- CARNMT1 (carnosine N-methyltransferase 1): enables, IEA

GO term: protein-L-histidine N-pros-methyltransferase activity
Catalysis of the reaction: L-histidyl-[protein] + S-adenosyl-L-methionine = N(pros)-methyl-L-histidyl-[protein] + S-adenosyl-L-homocysteine.
Identifier: GO:0106370
Parent terms: is a N-methyltransferase activity; is a protein methyltransferase activity; is a S-adenosylmethionine-dependent methyltransferase activity
